gga-miR-193a-5p
Gallus gallus, miRDB v6.0

Method: targets predicted by MirTarget, scored from 50 to 100; a score above 80 is most likely real

Predicted targets, score 80 to 90 (22):
- AHSA2 (AHA1, activator of heat shock 90kDa protein ATPase homolog 2)
- ARFGEF1 (ADP ribosylation factor guanine nucleotide exchange factor 1)
- ARL9 (ADP ribosylation factor like GTPase 9)
- C1QL3 (complement C1q like 3)
- CCNI (cyclin I)
- ETV4 (ETS variant 4)
- FAF2 (Fas associated factor family member 2)
- GALNT3 (polypeptide N-acetylgalactosaminyltransferase 3)
- GRIK3 (glutamate ionotropic receptor kainate type subunit 3)
- HMP19 (HMP19 protein)
- LYG3 (lysozyme g3)
- MCAT (malonyl-CoA-acyl carrier protein transacylase)
- PCDH10 (protocadherin 10)
- PDCD1LG2 (programmed cell death 1 ligand 2)
- PLXDC1 (plexin domain containing 1)
- PPP1R36 (protein phosphatase 1 regulatory subunit 36)
- RAB38 (RAB38, member RAS oncogene family)
- RAD9A (RAD9 checkpoint clamp component A)
- SAXO2 (stabilizer of axonemal microtubules 2)
- SFXN2 (sideroflexin 2)
- SRSF10 (serine/arginine-rich splicing factor 10)
- TMX4 (thioredoxin related transmembrane protein 4)

Predicted targets, score 90 to 100 (4):
USP22, OLA1, ARC, KIF18A

Transcript models since retired from RefSeq, score 80 or more (9):
- XM_015289446
- XM_015299454
- XM_015297676
- XM_015286168
- XM_015299455
- XM_015294383
- XM_015286166
- XM_015286167
- XM_015285367
